Organism: Schizosaccharomyces pombe
Source: Gene Ontology annotations
Aspect: biological process
Evidence codes: IEA electronic annotation

Genes annotated directly (1):
- mex67 (nucleoporin Mex67): involved in, IEA

Further genes annotated to more specific terms (39):
- alm1 (nucleoporin Alm1)
- cbc1 (nuclear cap-binding complex large subunit)
- cbc2 (nuclear cap-binding complex large subunit)
- crp79 (poly(A)-binding protein Crp79)
- dbp5 (ATP-dependent RNA helicase Dbp5)
- dss1 (proteasome regulatory particle lid subunit Dss1)
- elf1 (AAA family ATPase Elf1)
- gle1 (nucleoporin Gle1)
- hrb1
- iws1 (transcription elongation factor complex subunit Iws1)
- kap113 (karyopherin/importin beta family nuclear import signal receptor Kap113)
- mep33 (translation machinery associated protein Mep33)
- mlo1 (RNA-binding protein mlo1)
- mog1 (Ran GTPase-binding protein Mog1)
- npp106 (nucleoporin Npp106)
- nup107 (nucleoporin Nup107)
- nup120 (nucleoporin, WD repeat Nup120)
- nup131 (nucleoporin, WD repeat Nup131)
- nup132 (nucleoporin, WD repeat Nup132)
- nup184 (nucleoporin Nup184)
- nup211 (nucleoporin nup211)
- nup60 (nucleoporin Nup60)
- nup82 (linker nucleoporin Nup82)
- nup85 (nucleoporin Nup85)
- nup97 (nuclear pore complex component nup97)
- nxt1
- pci2 (TREX/TREX2 complex subunit Pci2)
- rae1 (nucleoporin Rae1)
- sac3 (nuclear export factor sac3)
- sac32 (nuclear export factor)
- spi1 (Ran GTPase Spi1)
- sus1 (SAGA complex deubiquitinating submodule subunit, TREX complex subunit Sus1)
- tho1 (THO complex subunit Tho1)
- tho2 (THO complex subunit Tho2)
- tho3 (THO complex subunit Tho3)
- tho4 (THO complex subunit)
- tho5 (THOC5-like protein)
- tho7 (THO complex subunit Tho7)
- uap56 (TREX complex subunit, ATP-dependent RNA helicase Uap56)

GO term: mRNA transport
The directed movement of mRNA, messenger ribonucleic acid, into, out of or within a cell, or between cells, by means of some agent such as a transporter or pore.
Identifier: GO:0051028
Parent terms: is a RNA transport
Child terms with annotated genes: mRNA export from nucleus (40)
